ZNF609 (zinc finger protein 609)
Homo sapiens, ChEA3, Enrichr query co-occurrence library

Content: the 300 genes that most often appear with the factor in gene lists submitted for enrichment analysis

Co-occurring genes (299):
NCOA3, SRCAP, PXDN, KMT2A, ZFHX3, BPTF, ARID1A, NCOR2, PRRC2B, LRIG1, CHD7, POLR1G, TNRC6B, AHNAK, HHAT, CHD6, LCOR, RERE, AKAP13, TRAF3, RPRD2, ARID1B, EP300, SRRM2, SPEN,
LPP, BAZ2A, ZMYND8, WNK1, MACF1, GNPDA1, NIPBL, JARID2, ANKRD11, BCL9L, CREBBP, IGF1R, GSE1, HIPK2, SH3PXD2A, LARP1, AFF4, GATAD2B, CHD9, TP53BP1, KMT2C, RREB1, PRRC2C, CHD2, NFAT5,
UBR5, CTDSP2, TRIO, PDPK1, HOOK2, ZMIZ1, KAT6B, ZMYM4, ARID5B, NUFIP2, ZKSCAN1, NFIB, AAK1, SMARCC1, FLNB, ZC3H4, NF1, CBL, DPYSL2, CHD4, GATAD2A, HUWE1, NFIC, CBX5, ESYT2,
KDM2A, DST, CUX1, SPTBN1, EIF4G3, GSK3B, ARHGEF12, MED13L, ATRX, NSD1, ATXN2, NAV1, NCOR1, MAP1B, ADNP, MYCBP2, EGR1, HELZ, MGAM, RSF1, MIDEAS, TAOK1, CELSR1, KIF1B, PKN1,
TCF12, MPRIP, HERC1, PLEC, ZNF638, SMARCA2, NCOA2, PUM2, ZNF462, ZNF148, EPRS1, PHACTR4, FOSL2, TANC2, DDX17, NFIX, ASAP1, PUM1, MAP3K1, RUNX1, IGF2R, SMARCA4, AGO2, NFIA, ATF7IP,
PHIP, AURKB, SPAG9, ZBTB20, FOXK1, SIPA1L3, PRKCSH, POGZ, BHLHE40, IRS2, MYH9, CDK6, ANKRD17, FNDC3B, ASH1L, HOOK1, PDS5B, TNS3, TET2, FOXN3, TRIP12, BBX, SMG1, ATP2B4, KAT6A,
CDK13, ZNF608, MAP4, EP400, RTN4, APBB2, AFF1, IQGAP1, JMJD1C, MAPK1, ERC1, WAPL, SETD2, ATXN1, BMPR2, CAMSAP2, MBNL1, UBAP2L, JUN, ARHGAP26, MGAT5, SIN3A, SLC4A7, MYO9B, IRF2BP2,
MYC, CELF1, SMARCC2, MED13, RNASE12, DYNC1H1, NUMA1, BRD4, NAV2, ACACA, MSI2, MRTFA, GTF2I, MTDH, PHC3, ETV6, UTRN, TBL1XR1, HECTD1, NUP98, MELTF, ARHGAP35, MYO9A, ZFP36L2, NUCKS1,
VPS13C, NEDD4L, ANKRD12, GIGYF2, HIPK3, BAZ1B, SMAD3, BRWD1, PRKCE, PIGU, PTPRF, SEC31A, MKI67, RNF213, CEP350, TNRC18, FOXP1, GPATCH8, SPTAN1, RAB11FIP1, PHF3, SBNO1, SERBP1, ZNF106, RAPGEF1,
HOOK3, CCDC6, SSH2, ABI2, ERBIN, NRIP1, SVIL, HERC2, PHF21A, RFX7, SIPA1L1, ITM2C, PDS5A, ASXL2, ABLIM1, HIVEP3, HIP1, RPTOR, ZNF318, CLIP2, ABHD2, MARCKS, DDIT4, CPEB4, TRPS1,
SLC38A1, PRDM2, WDFY3, MYO5A, ZFP36L1, VPS13B, CNOT1, SLC7A5, RCOR1, AKT3, BCL9, PIK3R1, KHSRP, CD44, LAMC1, SLC9A1, TRRAP, PITRM1, PIK3C2B, SETX, RBM33, SLC6A4, PRKCA, NUP153, DPYSL3,
ARFGEF2, FNBP4, LMNA, RCC2, ATXN2L, RAD54L2, ANK3, CDK12, RBFOX2, INSL6, THBS1, SYNE2, EFNA2, MAP4K4, ZNF827, EHMT1, SIPA1L2, SLTM, MYO18A, PTK2, DIP2B, CLASP1, HNRNPU, TJP1
